Organism: Homo sapiens
Source: Harmonizome dataset GeneSigDB Published Gene Signatures
Set type: PubMedID
Association: gene-PubMedID associations by PubMedID of publication reporting gene signature
Measurement: association by data aggregation

Genes (124):
AQP1 ATP6V0D2 CA8 CACNA1G CALCRL CARNMT1 CAVIN2 CBX3 CCL2 CCL4 CCR1 CD69 CD80 CDH9 CEP70 CLMN CMAHP CORO2A CRIM1 DACH1 DHRS9 DLX2 DMXL2 DYRK1A EDN1
EVI2A FBXO16 FGF7 FIGN FKBP5 FLT3 FRMD6 GAS2L3 GAS7 GASK1B GLIPR1 GLYATL2 GNAI1 GPR21 GRK3 HEATR5A HIP1R HMOX1 HOXA3 HOXA4 HOXA5 HOXB3 HOXC6 HPGD HTRA3
IFNB1 IL18 IL6R IL7R INHBA INPP4B IRAK2 JCHAIN KDM6B KLF5 KMO LIMCH1 LPAR6 MACIR MAMDC2 MCTP1 MECOM MMP7 MS4A4A MSX1 NEAT1 NINJ1 NME7 NR4A2 NRG4
OLFM3 P2RX7 P2RY12 PBX3 PCDH17 PCDH9 PCOLCE2 PDE4DIP PDGFA PLA2G4A PLCL1 PLN PTPN13 PTPRC RAB12 RARA RGCC RHOB S100A10 SCML1 SCN2A SEMA3C SERPINE1 SERPINI1 SHISA2
SLC1A6 SLC25A36 SLC4A2 SLCO4C1 SPRED1 SPTAN1 SRP68 ST6GALNAC1 STAT4 STK4 SYBU TEX15 TM4SF1 TNFSF8 TOX TRAF1 TRIB2 TSPAN12 TYRP1 USP32 VASH1 XCL1 ZFP36 ZNF503

Set: 16818636-TableS1
Study: PMID:16818636
Link: http://genesigdb.org/genesigdb/signaturedetail.jsp?signatureId=16818636-TableS1
